negative regulation of microtubule polymerization
Homo sapiens, Gene Ontology annotations

Any process that stops, prevents, or reduces the frequency, rate or extent of microtubule polymerization.

Identifier: GO:0031115
Synonyms: down regulation of microtubule polymerization; down-regulation of microtubule polymerization; downregulation of microtubule polymerization
Parent terms: is a negative regulation of microtubule polymerization or depolymerization; is a regulation of microtubule polymerization; is a negative regulation of protein polymerization; is a negative regulation of supramolecular fiber organization
Regulates: negatively regulates microtubule polymerization
Child terms with annotated genes: negative regulation of microtubule nucleation (1)
Aspect: biological process
Evidence codes: IBA biological aspect of ancestor; IDA direct assay; IEA electronic annotation; IMP mutant phenotype; ISS sequence or structural similarity

Genes annotated directly (11):
- CDH5 (cadherin 5): involved in, IDA (occurs in endothelial cell of artery) PMID:23159740
- CLIP3 (CAP-Gly domain containing linker protein 3): involved in, IMP PMID:15262990
- DYRK1A (dual specificity tyrosine phosphorylation regulated kinase 1A): involved in, ISS PMID:17906291
- EML2 (EMAP like 2): involved in, IDA PMID:11694528
- INPP5J (inositol polyphosphate-5-phosphatase J): involved in, IBA
- MAP2 (microtubule associated protein 2): involved in, ISS (occurs in sensory neuron of dorsal root ganglion)
- MAPRE1 (microtubule associated protein RP/EB family member 1): involved in, IDA PMID:11943150
- SNCA (synuclein alpha): involved in, IDA PMID:21127069
- STMN2 (stathmin 2): involved in, IDA PMID:18452648; IDA PMID:21215777
- TBCD (tubulin folding cofactor D): involved in, IDA PMID:10831612; IDA PMID:20740604; IEA
- TUBB4A (tubulin beta 4A class IVa): involved in, IMP PMID:10211825

Further genes annotated to more specific terms (1):
ARHGEF7
